# neural retina development

Organism: Macaca mulatta
Source: Gene Ontology annotations
Aspect: biological process
Evidence codes: IEA electronic annotation

The progression of the neural retina over time from its initial formation to the mature structure. The neural retina is the part of the retina that contains neurons and photoreceptor cells.

Genes annotated directly: involved in, IEA (6):
ACTL6A, ATOH7, GPM6A, SMARCA4, SMARCD3, TGFB2

Further genes annotated to more specific terms (24):
ATP8A2, CALB1, CRB2, FOXN4, HIPK1, HIPK2, LHX1, LOC696443, MEGF11, NEUROD1, NRL, PROM1, PTF1A, PTPRM, RDH13, RORB, RS1, SAMD7, SDK2, SOX9, TFAP2B, THY1, TSPAN12, ZHX2

Identifier: GO:0003407
Parent terms: is a animal gross anatomical part developmental process; part of retina development in camera-type eye
Child terms with annotated genes: retina layer formation (14); amacrine cell differentiation (3); retinal bipolar neuron differentiation (1); camera-type eye photoreceptor cell differentiation (9)
